# mesodermal to mesenchymal transition involved in gastrulation (GO:0060809)

Organism: Mus musculus
Source: miEAA, GO Annotations indirect mature

microRNAs (24):
mmu-miR-10a-5p, mmu-miR-10b-5p, mmu-miR-1192, mmu-miR-1195, mmu-miR-1199-5p, mmu-miR-146a-5p, mmu-miR-24-3p, mmu-miR-26a-5p, mmu-miR-290a-5p, mmu-miR-292a-5p, mmu-miR-29a-3p, mmu-miR-29b-3p, mmu-miR-3089-5p, mmu-miR-339-5p, mmu-miR-344-3p, mmu-miR-344c-3p, mmu-miR-363-5p, mmu-miR-451a, mmu-miR-495-3p, mmu-miR-546, mmu-miR-665-3p, mmu-miR-706, mmu-miR-804, mmu-miR-876-5p
